# ID4

Organism: Homo sapiens
Source: Harmonizome dataset Pathway Commons Protein-Protein Interactions
Set type: interacting protein
Association: protein-protein associations from low-throughput or high-throughput protein-protein interaction data
Measurement: association by data aggregation

inhibitor of DNA binding 4, dominant negative helix-loop-helix protein. This gene encodes a member of the inhibitor of DNA binding (ID) protein family. These proteins are basic helix-loop-helix transcription factors which can act as tumor suppressors but lack DNA binding activity. Consequently, the activity of the encoded protein depends on the protein binding partner. [provided by RefSeq, Dec 2011] (NCBI Entrez Gene Database, 3400)

Genes (11):
SRC, HES1, TCF4, PLCG1, PIK3R1, CRK, NCK1, MYOD1, GRB2, TCF3, ID3

Link: http://www.ncbi.nlm.nih.gov/gene/3400
